negative regulation of TORC2 signaling
Gallus gallus, Gene Ontology annotations

Any process that stops, prevents or reduces the frequency, rate or extent of TORC2 signaling.

Identifier: GO:1903940
Synonyms: down regulation of TORC2 signal transduction; down regulation of TORC2 signaling; down-regulation of TORC2 signal transduction; down-regulation of TORC2 signaling; downregulation of TORC2 signal transduction; downregulation of TORC2 signaling
Parent terms: is a negative regulation of TOR signaling; is a regulation of TORC2 signaling
Regulates: negatively regulates TORC2 signaling
Aspect: biological process
Evidence codes: IBA biological aspect of ancestor; IEA electronic annotation

Genes annotated directly (3):
- DEPTOR (DEP domain containing MTOR-interacting protein): involved in, IBA; IEA
- LOC419242 (DEP domain containing MTOR-interacting protein): involved in, IBA
- RPS6KB1 (ribosomal protein S6 kinase B1): involved in, IEA
